# R1AL(WBbt:0004052)

Organism: Caenorhabditis elegans
Source: WormEnrichr library Anatomic Associations WormBase 2018
Set type: genes associated with an anatomical structure

Genes (24):
- bbs-1 (BBSome complex member BBS1)
- bbs-2 (BBSome complex member bbs-2)
- bbs-5 (BBSome complex member bbs-5)
- bbs-8 (Tetratricopeptide repeat protein 8)
- ceh-13 (Homeobox protein ceh-13)
- che-2 (WD_REPEATS_REGION domain-containing protein)
- cho-1 (High-affinity choline transporter 1)
- dmd-3 (Doublesex- and mab-3-related transcription factor dmd-3)
- eat-20 (Abnormal pharyngeal pumping eat-20)
- ida-1 (Receptor-type tyrosine-protein phosphatase-like ida-1)
- ins-2 (putative insulin-like peptide beta-type 2)
- ldb-1 (LIM domain-binding protein 1;LIM interaction domain-containing protein)
- lov-1 (Location of vulva defective 1)
- mab-20 (Semaphorin-2A)
- mab-21 (Protein male abnormal 21)
- mab-23 (DM domain-containing protein mab-23)
- mab-3 (Protein male abnormal 3)
- mec-6 (Mechanosensory abnormality protein 6)
- osm-12 (BBSome complex member bbs-7)
- osm-5 (Intraflagellar transport protein 88 homolog)
- pkd-2 (Polycystin-2)
- sop-3 (Mediator complex subunit 1;Mediator of RNA polymerase II transcription subunit 1.1)
- unc-130 (Forkhead box protein unc-130)
- unc-17 (Vesicular acetylcholine transporter unc-17)
